Organism: Homo sapiens
Source: Harmonizome dataset COMPARTMENTS Curated Protein Localization Evidence Scores
Set type: cellular component
Association: protein-cellular component associations by integrating evidence from manual literature curation
Measurement: association by literature curation

Genes (71):
LRRC26, KCNJ16, KCNIP2, KCNMB3, KCNMB2, KCNMB4, SNAP25, KCNMA1, KCNS1, ABCC9, KCNJ3, KCNG2, HCN2, KCND3, KCNQ5, KCNQ2, KCNQ3, KCNE5, KCNE1, KCNJ2, KCNJ1, ABCC8, CNTNAP2, KCNB2, KCNJ8,
KCNJ4, AKAP9, KCNJ5, KCNJ6, KCNC4, KCNE2, KCNH2, KCNA1, KCNQ1, KCNA3, KCNN1, KCNA2, KCNA6, KCNK6, KCNK1, KCNA5, KCNC1, KCNA4, KCNC3, KCNJ11, KCNH1, KCNJ14, KCNH4, KCNU1, KCNN4,
KCNT2, KCNT1, KCNV2, KCND1, KCND2, KCNQ4, KCNA7, KCNG4, KCNG3, KCNG1, KCNMB1, KCNC2, KCNK2, KCNS3, KCNS2, CNTNAP1, KCNF1, KCNB1, KCNV1, KCNA10, CNTN2

Gene set: voltage-gated potassium channel complex
A protein complex that forms a transmembrane channel through which potassium ions may cross a cell membrane in response to changes in membrane potential. (Gene Ontology, GO_0008076)
